Organism: Drosophila melanogaster
Source: Alliance of Genome Resources curated wild-type expression

Genes expressed here (1):
- Or13a (Odorant receptor 13a): (larval stage, in situ reporter) PMID:19502424

Structure: larval olfactory receptor neuron Or13a
Larval olfactory receptor neuron (ORN) that expresses Or13a and outputs to larval uniglomerular projection neuron 13a in glomerulus 13a.
Identifier: FBbt:00100419
Synonyms: larval odorant receptor neuron Or13a; larval olfactory sensory neuron Or13a; larval ORN (Or13a); larval ORN Or13a; larval OSN (Or13a); larval OSN Or13a
Parent terms: is a olfactory receptor neuron of dorsal organ
